SPI1 (Spi-1 proto-oncogene)
Homo sapiens, ChEA3 tissue library, other lower GI

Content: genes co-expressed with the factor in samples of this tissue

Co-expressed genes (300):
ITGB2, NCF4, LAPTM5, FERMT3, CD14, SLAMF8, SELPLG, HCLS1, HCK, PIK3R5, CORO1A, ARHGAP30, CSF1R, ALOX5, VSIG4, PLCB2, CSF2RB, FGD3, THEMIS2, ITGAM, LILRB2, NCF1C, MYO1G, TNFRSF1B, CD300LF,
CD53, ARHGAP9, C3AR1, NCF2, IL10RA, PLEK, PARVG, STAB1, CYTH4, VSIR, GIMAP1-GIMAP5, BIN2, CEBPE, ARHGAP4, FGR, SMAP2, SOCS3, LCP2, ICAM1, ADAM8, ARHGDIB, C1QC, DOK2, ITGAX, MYO1F,
PECAM1, C1QB, CD163, SIRPA, RASSF5, GPSM3, FUT7, LSP1, SRGN, SIGLEC1, TREM1, CD93, PFKFB3, LILRB3, CSF3R, HK3, NFKBIA, PLEKHO2, GMIP, SIGLEC5, RAC2, CHST15, WAS, TYMP, SLA,
JAML, MMP9, LYN, PTPRE, RASAL3, TMC8, SLC2A3, TREML2, CCR1, C1QA, JAK3, CST7, PREX1, NCF1, CYBB, OSM, FMNL1, MRC1, GRB2, ARRB2, CCL2, ADGRE5, RPL7AP64, VASP, HSPA7,
APOBR, STAT5A, MCEMP1, MAFB, RP1-229K20.5, SELL, SIGLEC9, PRKCB, IFNGR2, KCNAB2, RELB, MCAM, GIMAP6, TNFAIP3, INPP5D, SELP, PPP1R16B, C3orf36, IFI30, AQP9, S1PR1, TMIGD3, TRAF1, SLCO2A1, DUSP1,
CD5, LCP1, ADH1B, IL7R, SELE, PIK3AP1, GPR42, IL4R, PIM1, CXCL1, FPR1, RP11-120K18.3, GLUL, TREML5P, DOCK2, MARCO, NFKB2, S1PR4, ALOX5AP, CXCL8, CLEC10A, BCL2A1, LRRC25, NCF1B, CSF1,
STOM, FLT4, IL18RAP, DENND3, CMKLR1, EHBP1L1, GIMAP5, PGLYRP1, HLA-DPA1, ARHGAP45, HLA-E, CTSS, ARAP1, FCGR1CP, NCKAP1L, CEACAM4, FCGR3A, CCL21, IL1B, CR1, MMP25, AC255361.1, CHI3L1, HBEGF, MS4A4A,
LILRA6, LILRA1, HMOX1, CXCR1, PGD, HLA-DRB1, FCER1G, HLA-F, S100A9, LILRB4, SAMSN1, TNIP1, GIMAP8, EFHD2, ARHGAP25, ITGA7, TLR2, FPR2, SLAMF1, NFKB1, PTAFR, LTB, ACSL1, IQCJ-SCHIP1, CD4,
CCL3, IRAK3, ADGRG3, PDE1B, RALGDS, HLA-C, GATA1, THBS1, CPA3, TBC1D10C, ACOT7, GAS7, CD74, GPR84, PLAUR, IL1R2, IRF8, MGAT1, HELZ2, SIRPG, TLR8, LTA, CD177, SLC11A1, S100A8,
GRK2, IKZF1, RETN, CYTH1, NRROS, SPATC1, SIRPD, MAN2B1, MYO9B, KLF2, CDH5, NAMPTP1, RNF19B, VWFP1, CCL11, TAGAP, MMP8, KIF21B, WDFY4, CCL4, NBEAL2, AC079325.6, PLN, CTC-435M10.3, AQP1,
SBNO2, FPR3, C11orf96, BHLHE40, IL18R1, FAM20C, PHC2, HLA-B, PLAU, C7, PIEZO1, TMEM176B, NAMPT, CXCL3, PTPRCAP, MS4A7, BCL3, GNA15, CFAP144P2, GEM, RP4-576H24.2, RP11-761N21.2, RIN3, HDC, CTSZ,
IL2RG, ANXA6, CXCL5, IRAK2, SQOR, MS4A6A, ETS2, ARHGEF1, TREML4, CYTIP, AC018755.18, SERPINB2, SIGLEC14, NLRP3, SLCO2B1, CEBPB, NLRC4, PTCRA, PTPRC, IRF1, SVIL, MNDA, SERPINB1, TYK2, GPR88
